Organism: Homo sapiens
Source: ChEA3 tissue library, lymphatic
Content: genes co-expressed with the factor in samples of this tissue

Co-expressed genes (300):
AC092835.2, RPSAP41, ZNF550, CASP8AP2, RP4-614O4.11, SLC71A3P, RP11-206L10.8, FAM238A, THTPA, ENPP7P1, CCDC179, CTD-2313N18.7, TEX21P, RP3-465N24.5, ZNF518A, MIPEPP3, ZNF512, PRIM2, PARGP1, RP11-885B4.2, ANOS2P, CTD-2547E10.6, PGBD4P3, HMGB3P20, ALG1L2,
RP11-128B16.5, CDIPTOSP, WASHC2FP, WEE2, UBE2Q2P1, RP11-303G3.6, CFAP99, RP11-252A24.2, OR7E126P, TDH, WASHC2EP, RP11-643G16.4, MBLAC1, RP11-475I24.9, AC093642.5, DEFB109B, RP11-123K3.4, AC213203.1, BMS1P7, RP11-111F5.5, MRPS31P4, AC009120.3, FIGNL2, NKAPP1, PGAM2,
SPDYE18, RP11-402G3.5, AC005779.2, RP1-302G2.5, VPS11, RP11-15H20.8, RIOX1, RP11-508N22.9, RNASE11, SSUH2, BMS1P2, ZNF718, KIZ, TSSK1B, RP1-172N19.1, RP11-392E22.5, TRPC5OS, SPNS1, AC068279.3, TRIM26BP, PFN1P4, GS1-259H13.13, AC007875.2, AC007228.8, HCG22,
LIAT1, RP11-343C2.9, LRRC77P, SMIM2, HSFY2, TTC36, NOL12, SUGT1P1, LA16C-306E5.2, MRPS31P5, NBPF1, RP11-43F13.1, IDSP1, BMS1P3, RPL23AP53, TRGV1, RP1-37E16.12, CEP164P1, ANKRD18CP, RP11-106M3.2, AC008132.13, ARMH4, CHMP4A, SMURF2P1, H2BC1,
KIF27, RP11-141C7.2, BMS1P4, RP11-343C2.7, RP11-192I24.1, CTB-161M19.2, NBPF5P, CD99P1, ARHGEF38, SAPCD1, STPG4, FAM236A, TRGV2, ERVK3-1, CHFR, RP3-511B24.5, RP11-69A21.2, ZNF154, RFX4, ATE1OSP, RP11-27I1.4, RP1-283E3.4, MDP1, BBOF1, RP11-505K9.4,
RP11-204M4.2, ZNF839, POLR1HASP, AC130709.1, PPP1R2B, HCG27, PFN1P8, AC131097.4, FUT4, RP11-453E17.3, ACYP2, RP5-937E21.8, RP11-73B2.6, RP11-402G3.3, SUZ12P1, CSPG4P10, CATSPERZ, NR2E3, NEURL4, PDZK1P1, AC096579.13, ESRRAP2, RP11-795F19.5, GNRHR, LINC00680,
TMEM265, DEFB109D, RP11-6L6.2, RPL7P42, CTD-2666L21.1, CXorf51B, RP13-726E6.2, RP4-533D7.3, AL450992.6, OR7E47P, RP11-346J10.2, RP11-141C7.5, ZBTB45P1, NUPR2, ANTXRL, CSPG4P11, ERICH6, ADAM6, MRPL35P3, DCP1A, PPP1R2, GAPDHS, POM121L9P, RASA4DP, PIGBOS1,
RP11-6B6.3, CSNK1G1, BRD3OS, TUBA3C, TPTEP1, ZC3H10, RP11-382B18.5, ANKRD20A5P, GS1-600G8.4, ZFP90, ZNF337, TPTE, GFOD3P, ADPRHL1, BCORP1, SERGEF, PAIP2, PAGE2B, TUBA3E, CST13P, FGF11, JRK, RNY4P13, C16orf82, PARG,
RP11-551L14.8, RP3-370M22.8, FADD, ZNF345, CCDC150P1, STRIP1, ABHD11, INCA1, RP11-574E24.3, FAM90A2P, EMG1, RP11-451G4.2, IFT70B, MRPL46, CCDC180, RP11-262H14.11, AC005154.7, CAPN3, RP11-84A14.6, GPR79P, EIF4ENIF1, TRIM17, AC006116.20, CH17-478G19.2, AC010547.9,
LRRC37BP1, RPL23AP87, FDPSP7, RP11-763B22.3, RP11-248C1.3, IQCH, C10orf143, STARD5, AF011889.5, RP13-33H18.1, GOLGA8M, ADAM7, XX-FW81066F1.2, POLDIP2, RP11-756A22.7, R3HDM2, RP11-407P15.1, ZNF705EP, AP002884.2, RP11-690I21.3, FER1L5, PSPC1P1, UBE2Q2P2, C20orf204, AC243587.1,
HMGN2P5, OFD1P6Y, RP5-1065J22.4, AGAP10P, CCL27, FAM86FP, ALX3, MS4A15, RPS21P4, SRP54-AS1, PFN1P3, E2F4, RP11-100G15.12, AC004381.8, AC090958.5, AC016582.2, CSPG4P5, RP11-15B24.3, UBE2Q2P11, MATN1, SPDYE15, LRRC7, TMEM191C, RP11-574K11.31, TSGA10IP,
RP11-369J21.13, GLUD1P2, HAUS5, LINC00674, ZDHHC4, DET1, SDHAP1, GHRL, TZMP1, AP000304.12, RP11-295P9.13, RP11-645C24.4, AC010980.2, ERCC4, TMEM191A, PDPK1, NBDY, SHQ1, DNAAF4, RP11-322N21.2, CH17-270A2.2, CT62, KIF28P, SFTA3, RP11-301M17.1

Transcription factor: ZNF596 (zinc finger protein 596)
